# formaldehyde biosynthetic process

Organism: Homo sapiens
Source: Gene Ontology annotations
Aspect: biological process
Evidence codes: IDA direct assay

The chemical reactions and pathways resulting in the formation of formaldehyde (methanal, H2C=O), the simplest aldehyde.

Genes annotated directly (1):
- KDM3A (lysine demethylase 3A): involved in, IDA PMID:16603237

Identifier: GO:0046293
Synonyms: formaldehyde anabolism; formaldehyde biosynthesis; formaldehyde formation; formaldehyde synthesis; methanal biosynthesis; methanal biosynthetic process
Parent terms: is a small molecule biosynthetic process; is a aldehyde biosynthetic process; is a formaldehyde metabolic process
